microRNA set: TRIM24
Species: Homo sapiens
Database: miEAA, TransmiR Transcription factors precursor

microRNAs (456):
hsa-mir-4449, hsa-mir-6856, hsa-mir-4519, hsa-mir-1302-3, hsa-mir-1226, hsa-mir-4639, hsa-mir-576, hsa-mir-6755, hsa-mir-4514, hsa-mir-5587, hsa-mir-4295, hsa-mir-183, hsa-mir-4511, hsa-mir-19a, hsa-mir-4664, hsa-mir-12127, hsa-mir-10525, hsa-mir-12115, hsa-mir-7-3, hsa-mir-7107, hsa-mir-3939, hsa-mir-6846, hsa-mir-941-5, hsa-mir-6511a-1, hsa-mir-6739,
hsa-mir-3188, hsa-mir-620, hsa-mir-6132, hsa-mir-1908, hsa-mir-15b, hsa-mir-9851, hsa-mir-548j, hsa-mir-8075, hsa-mir-5690, hsa-mir-7112, hsa-mir-4726, hsa-mir-1302-2, hsa-mir-203b, hsa-mir-1266, hsa-mir-1294, hsa-mir-34a, hsa-mir-92a-1, hsa-mir-3121, hsa-mir-6509, hsa-mir-648, hsa-let-7g, hsa-mir-5586, hsa-mir-6838, hsa-mir-10395, hsa-mir-103a-1,
hsa-mir-4436b-1, hsa-mir-4439, hsa-mir-636, hsa-mir-26a-1, hsa-mir-12130, hsa-mir-1244-1, hsa-mir-320a, hsa-mir-550a-1, hsa-mir-5090, hsa-mir-7705, hsa-mir-6511b-1, hsa-mir-548n, hsa-mir-12129, hsa-mir-3139, hsa-mir-562, hsa-mir-4444-1, hsa-mir-4775, hsa-mir-548ac, hsa-mir-4800, hsa-mir-3180-2, hsa-mir-484, hsa-mir-548aq, hsa-mir-10396a, hsa-mir-6769a, hsa-mir-3648-2,
hsa-mir-4714, hsa-mir-6882, hsa-mir-5001, hsa-mir-3197, hsa-mir-5091, hsa-mir-551b, hsa-mir-6892, hsa-mir-4784, hsa-mir-4488, hsa-mir-6786, hsa-mir-6506, hsa-mir-6746, hsa-mir-641, hsa-mir-556, hsa-mir-6777, hsa-mir-193b, hsa-mir-6779, hsa-mir-326, hsa-mir-4665, hsa-mir-3162, hsa-mir-6125, hsa-mir-7706, hsa-mir-586, hsa-mir-1199, hsa-mir-3944,
hsa-mir-96, hsa-mir-9-3, hsa-mir-340, hsa-mir-3688-2, hsa-mir-6848, hsa-mir-4786, hsa-mir-4787, hsa-mir-4508, hsa-mir-6830, hsa-mir-1302-11, hsa-mir-6757, hsa-mir-548o-2, hsa-mir-4640, hsa-mir-7150, hsa-mir-4315-1, hsa-mir-7110, hsa-mir-5706, hsa-mir-101-1, hsa-mir-6866, hsa-mir-132, hsa-mir-922, hsa-mir-4707, hsa-mir-6090, hsa-mir-3180-3, hsa-mir-4668,
hsa-mir-590, hsa-mir-4659a, hsa-mir-6878, hsa-mir-5687, hsa-mir-4692, hsa-mir-4422, hsa-mir-3176, hsa-mir-1255a, hsa-mir-6849, hsa-mir-4448, hsa-mir-4637, hsa-mir-616, hsa-mir-1343, hsa-mir-10399, hsa-mir-4651, hsa-mir-7974, hsa-mir-3127, hsa-mir-3605, hsa-mir-3137, hsa-mir-3658, hsa-mir-6807, hsa-mir-26b, hsa-mir-7108, hsa-mir-4320, hsa-mir-548c,
hsa-mir-4777, hsa-mir-4700, hsa-mir-1229, hsa-mir-3180-1, hsa-mir-4669, hsa-mir-600, hsa-mir-1273c, hsa-mir-4635, hsa-mir-628, hsa-mir-6835, hsa-mir-1225, hsa-mir-941-3, hsa-mir-613, hsa-mir-4467, hsa-mir-1537, hsa-mir-6773, hsa-mir-19b-1, hsa-mir-12135, hsa-mir-1237, hsa-mir-5188, hsa-mir-320b-1, hsa-mir-10392, hsa-mir-3610, hsa-mir-1288, hsa-mir-4698,
hsa-mir-604, hsa-mir-6767, hsa-mir-601, hsa-mir-6881, hsa-mir-3661, hsa-mir-4315-2, hsa-mir-6741, hsa-mir-1293, hsa-mir-6847, hsa-mir-1538, hsa-mir-4755, hsa-mir-760, hsa-mir-6734, hsa-mir-1286, hsa-mir-1303, hsa-mir-3657, hsa-mir-3128, hsa-mir-548d-1, hsa-mir-3665, hsa-mir-15a, hsa-mir-1278, hsa-mir-3613, hsa-mir-193a, hsa-mir-5585, hsa-mir-6736,
hsa-mir-663a, hsa-mir-619, hsa-mir-591, hsa-mir-3115, hsa-mir-634, hsa-mir-1233-1, hsa-mir-6829, hsa-mir-101-2, hsa-mir-3173, hsa-mir-34c, hsa-mir-564, hsa-mir-12122, hsa-mir-339, hsa-mir-5787, hsa-mir-3138, hsa-mir-6806, hsa-mir-5094, hsa-mir-647, hsa-mir-4257, hsa-mir-4804, hsa-mir-4653, hsa-mir-548s, hsa-mir-3174, hsa-mir-1234, hsa-mir-548aa-2,
hsa-mir-6732, hsa-mir-3116-1, hsa-mir-1204, hsa-mir-210, hsa-mir-1227, hsa-mir-6814, hsa-mir-4681, hsa-mir-10397, hsa-mir-4654, hsa-mir-4688, hsa-mir-5699, hsa-mir-196b, hsa-mir-612, hsa-mir-20a, hsa-mir-5707, hsa-mir-6776, hsa-mir-583, hsa-mir-4676, hsa-mir-8055, hsa-mir-6831, hsa-mir-6869, hsa-mir-1207, hsa-mir-6770-1, hsa-mir-1292, hsa-mir-4660,
hsa-mir-106b, hsa-mir-149, hsa-mir-4498, hsa-mir-3170, hsa-mir-3181, hsa-mir-577, hsa-mir-3684, hsa-mir-18a, hsa-mir-6876, hsa-mir-6879, hsa-mir-6845, hsa-mir-4515, hsa-mir-6816, hsa-mir-5682, hsa-mir-6513, hsa-mir-4722, hsa-mir-6893, hsa-mir-1914, hsa-mir-99b, hsa-mir-941-1, hsa-mir-1302-10, hsa-mir-548e, hsa-mir-4721, hsa-mir-33a, hsa-mir-33b,
hsa-mir-4782, hsa-mir-6844, hsa-mir-4723, hsa-mir-4799, hsa-mir-6775, hsa-let-7e, hsa-mir-25, hsa-mir-4254, hsa-mir-3135a, hsa-mir-34b, hsa-mir-345, hsa-mir-658, hsa-mir-4306, hsa-mir-3649, hsa-mir-1302-9, hsa-mir-30e, hsa-mir-5581, hsa-mir-625, hsa-mir-10400, hsa-mir-6504, hsa-mir-3650, hsa-mir-939, hsa-mir-765, hsa-mir-28, hsa-mir-153-1,
hsa-mir-4724, hsa-mir-8072, hsa-mir-3150a, hsa-mir-140, hsa-mir-5194, hsa-mir-378d-2, hsa-mir-148a, hsa-mir-607, hsa-mir-5688, hsa-mir-10398, hsa-mir-9899, hsa-mir-1248, hsa-mir-4674, hsa-mir-4677, hsa-mir-4768, hsa-mir-4758, hsa-mir-5006, hsa-mir-6529, hsa-mir-5009, hsa-mir-1276, hsa-mir-3200, hsa-mir-4761, hsa-mir-6818, hsa-mir-5704, hsa-mir-1289-1,
hsa-mir-621, hsa-mir-3183, hsa-mir-16-1, hsa-mir-558, hsa-mir-107, hsa-mir-1284, hsa-mir-3175, hsa-mir-4655, hsa-mir-941-2, hsa-mir-4734, hsa-mir-4292, hsa-mir-8078, hsa-mir-4442, hsa-mir-93, hsa-mir-548ar, hsa-mir-4641, hsa-mir-8086, hsa-mir-6852, hsa-mir-762, hsa-mir-6766, hsa-mir-6764, hsa-mir-3180-5, hsa-mir-3133, hsa-mir-4644, hsa-mir-6859-1,
hsa-mir-6877, hsa-mir-203a, hsa-mir-7854, hsa-mir-941-4, hsa-mir-6735, hsa-mir-3671, hsa-mir-4774, hsa-mir-3611, hsa-mir-4427, hsa-mir-4673, hsa-mir-595, hsa-mir-6070, hsa-mir-4489, hsa-mir-624, hsa-mir-550a-3, hsa-mir-1184-2, hsa-mir-943, hsa-mir-125a, hsa-mir-3938, hsa-mir-6770-3, hsa-mir-212, hsa-mir-8066, hsa-mir-6888, hsa-mir-6515, hsa-mir-574,
hsa-mir-3177, hsa-mir-219a-1, hsa-mir-1206, hsa-mir-3936, hsa-mir-1233-2, hsa-mir-6822, hsa-mir-548v, hsa-mir-4647, hsa-mir-5703, hsa-mir-4499, hsa-mir-3161, hsa-mir-4731, hsa-mir-30c-1, hsa-mir-937, hsa-mir-6796, hsa-mir-6508, hsa-mir-5697, hsa-mir-938, hsa-mir-6740, hsa-mir-3941, hsa-mir-3908, hsa-mir-1909, hsa-mir-7155, hsa-mir-3180-4, hsa-mir-4480,
hsa-mir-5191, hsa-mir-6794, hsa-mir-4263, hsa-mir-6079, hsa-mir-4738, hsa-mir-4658, hsa-mir-4803, hsa-mir-6726, hsa-mir-3609, hsa-mir-6870, hsa-mir-555, hsa-mir-4685, hsa-mir-3928, hsa-mir-4745, hsa-mir-1205, hsa-mir-6505, hsa-mir-1255b-2, hsa-mir-17, hsa-mir-6805, hsa-let-7i, hsa-mir-1296, hsa-mir-8069-2, hsa-mir-4503, hsa-mir-1825, hsa-mir-3134,
hsa-mir-1231, hsa-mir-578, hsa-mir-3198-1, hsa-mir-1322, hsa-mir-6811, hsa-mir-12132, hsa-mir-375, hsa-mir-26a-2, hsa-mir-16-2, hsa-mir-342, hsa-mir-6821, hsa-mir-1470, hsa-mir-1253, hsa-mir-6871, hsa-mir-6874, hsa-mir-4308, hsa-mir-6842, hsa-mir-3973, hsa-mir-4657, hsa-mir-4633, hsa-mir-153-2, hsa-mir-1469, hsa-mir-4794, hsa-mir-6717, hsa-mir-6512,
hsa-mir-6853, hsa-mir-4802, hsa-mir-365a, hsa-mir-3155a, hsa-mir-6789, hsa-mir-644a
